Transcription factor: NR6A1 (nuclear receptor subfamily 6 group A member 1)
Species: Homo sapiens
Database: ChEA3 tissue library, brain
Content: genes co-expressed with the factor in samples of this tissue

Co-expressed genes (300):
SALL4, SKIDA1, SHISA2, EFNA5, EIF4EP2, PRTG, PARD6B, SNRPFP1, GPC3, RPS16P9, PAMR1, RP11-217O12.1, CXADR, MFAP2, UBE3D, ZIC2, TMEM41B, CCNG1, RPL3P2, SINHCAF, LIM2, PAN3, MCRIP2P1, RO60, ACTG1P11,
ACTG1P2, OTX2, TRA2A, SBNO1, CHP1, SAR1A, G3BP1, HSPE1P3, GREB1L, KRT19P1, HNRNPA1, BAG4, ENO1, FIGN, STRN3, RAX, RP11-371A22.1, ANP32E, AASS, UGT3A2, ACTN3, RBBP4P1, AC007325.1, ZFHX4, EIF2S3,
LSM12, NPM1, NOS2, DCUN1D4, ARID3C, PTBP2, RP6-24A23.6, EGLN3, NRIP3, AC009133.22, GSTP1, PAFAH1B2, LIN28A, RP11-85G20.2, ADAMTS20, TMEM88, TOM1L1, LMAN1, EIF4E, CNN2P4, PSAT1P1, HS3ST3B1, DCP2, ATP5MC2, BRD3,
FEZF1, SRP9, CRIP3, LIN28B, HSPD1, EIF3E, SLX4IP, SEMA3A, RPL21, TAF9B, RP11-120I21.3, USP44, SLC25A5P1, DERA, AC019084.7, DMKN, EEF1GP1, CTB-162E12.1, BCAT1, FAM234B, RPL15, MDK, PIAS1, ENO3, ARID2,
RP11-100G15.7, LTA4H, TULP1, CSNK1A1, MTCO1P14, FILIP1, TRIM71, THRAP3, PSPHP1, RP11-974F13.5, TMEM74, PDCD4, TMEM209, ZNF121, FANCD2, PPP1CB, BIRC5, SFRP1, SERINC5, RP11-572P18.1, SET, ARL5AP2, TLE3, ZFP42, RP11-403B2.10,
DEPDC1, RPL7AP57, CCNHP1, ZNF286A, C18orf54, SLC7A8, MMS22L, HSP90AA6P, ARHGEF10, CNN2, HSP90AB1, CDV3, RPS3, PGM5, ARF6, FRZB, TSPAN6, HELLS, NCAPG, NAALAD2, SPAG7, EML4, OR7E12P, TLK1, TRIM59,
MTF2, NUP43, CDC20, NEK2P4, PTGIS, TOR1AIP2, CXADRP3, SUMO2, REST, NARS2, LDHB, ANKRD10, CCNB2, AC005307.3, SLC5A4, OCLN, CBX5, TBL1XR1, CCT4, EIF3LP1, DFFA, PAICS, TGFBR1, MYO3B, LYPLA1,
GUSBP3, SALL4P1, CLEC19A, ROR1, TMEM33, ZNF587, RPL18A, MRPS6, CCDC169-SOHLH2, UGDH, HNRNPH1, SLC16A5, PLK1, PRDX3, POM121L14P, KRT8P36, CCNB1, ZNF738, IGF2BP3, TIAL1, LRP2, CBR4, MIER1, TSTD1, G2E3,
VWDE, TRAPPC2, RPS3A, SLC16A1, FOXA3, NONO, IRS4, UGT3A1, EXOSC8, TMEM170A, EEF1A1P29, NUP107, MRPL42, RP11-111F16.2, CKS2, LDHAP7, BARD1, AMT, XRCC5, PSMA4, ITGB3BP, RP11-439L8.2, STK26, MAD2L1, ORC6,
ARL4C, THUMPD1, LARP7, TNNT1, PCLAF, WNK3, NR2C1, IAH1, UBE2C, PSMB1, LDHBP1, RPS25, PSMB6, ECT2, NPFFR2, CSE1L, TMSB15A, RPL3, ARID3B, CDC123, C1QBPP1, CCNC, RPL5, S1PR2, RPL7,
YWHAE, PCNP, LRRC37A7P, CD300LG, SIKE1, TMEM35B, NAE1, TTK, EEF1A1, NANOG, SLC25A37, TMED4, ARHGEF39, FBP2, CLNS1A, RP13-198D9.4, MAPK1IP1L, PRDX6, MTPAP, CKS1B, GAPDHP19, CNOT9, PTTG1, STK24P1, EEF1A1P21,
RBBP5, RPS15A, HMGB2, MARVELD2, NUDT15, SSBP2, OSTC, CSTF1, TXLNGY, PTGR1, DNAJC16, PNRC2, BST2, RP11-307P22.1, DLGAP5, SYCP2L, BLOC1S5-TXNDC5, CHD1, UQCRFS1P1, VRTN, CSNK2A2, ILF2, ACTG1P19, ZNF280B, CTD-2063L20.1
